Organism: Xenopus tropicalis
Source: Gene Ontology annotations
Aspect: biological process
Further genes annotated only to more specific terms: 587
Evidence codes: IEA electronic annotation

Genes annotated directly: acts upstream of or within, IEA (4):
- cfl1 (cofilin 1 (non-muscle))
- cfl2 (cofilin 2 (non-muscle))
- ckap5 (cytoskeleton associated protein 5)
- uvrag (UV radiation resistance associated)

GO term: protein-containing complex organization
Any process in which macromolecules aggregate, disaggregate, or are modified, resulting in the formation, disassembly, or alteration of a protein complex.
Identifier: GO:0043933
Synonyms: protein complex subunit organisation; protein complex subunit organization
Parent terms: is a cellular component organization
Child terms with annotated genes: nuclear pore organization (6); protein-containing complex disassembly (61); protein-containing complex remodeling (16); protein-containing complex assembly (509); protein-DNA complex organization (99); protein-lipid complex organization (16); protein-RNA complex organization (105)
